# GO0010941 regulation of cell death

Organism: Homo sapiens
Source: miEAA, miRWalk GO mature

microRNAs (14):
hsa-let-7d-5p, hsa-miR-23a-3p, hsa-miR-103a-3p, hsa-let-7b-5p, hsa-miR-98-5p, hsa-miR-335-5p, hsa-miR-622, hsa-miR-326, hsa-miR-197-3p, hsa-miR-378a-5p, hsa-miR-425-3p, hsa-miR-662, hsa-miR-421, hsa-let-7a-5p
